Organism: Rattus norvegicus
Source: Gene Ontology annotations
Aspect: molecular function
Evidence codes: IBA biological aspect of ancestor; IDA direct assay; IEA electronic annotation; ISO sequence orthology

Genes annotated directly (1):
- Ntrk2: enables, IDA PMID:1645620; IDA PMID:8627351; IBA; IEA; 1 more

GO term: brain-derived neurotrophic factor receptor activity
Combining with a brain-derived neurotrophic factor and transmitting the signal across the plasma membrane to initiate a change in cell activity.
Identifier: GO:0060175
Synonyms: BDNF-activated receptor activity; brain-derived neurotrophic factor-activated receptor activity
Parent terms: is a transmembrane receptor protein tyrosine kinase activity; is a neurotrophin receptor activity
